Organism: Homo sapiens
Source: ChEA3 tissue library, retina
Content: genes co-expressed with the factor in samples of this tissue

Co-expressed genes (300):
RCC1, WDR77, NOP2, HDGF, PPIA, SAE1, METTL1, MRTO4, CCT5, MTHFD1, RAN, NCAPD2, RPSA, NIP7, TXN, AK2, EFHD2, RPSAP52, MRPL51, UTP4, CLIC1, ATIC, POC1A, GCN1, TRIP13,
DKC1, CENPN, APOBEC3B, MED10, CDK4, SSRP1, HROB, GLRX3, NCAPG2, PSMB2, WDR4, UTP14A, BYSL, CDC45, EIF3I, CCT7, RAB35, RPS3, EIF4A1, HDAC1, CENPW, CDKN3, TK1, NOP16, RACGAP1,
PRMT5, EIF5A, BATF3, UBE2I, BRD9, DDX21, WDR46, NSUN2, KIF4A, NOC2L, TROAP, CAPZA1, PPRC1, SHMT2, ITPA, GART, MELK, LMNB2, AP1S1, NPM1, TPX2, SNRPA, KIF2C, MT1JP, TPD52L2,
GANAB, DTYMK, NDE1, CDCA5, LRRC42, NCAPH, SNRPB, PRR11, RPP40, NR2C2AP, RUMY2, MAD2L2, TEAD4, AURKB, CKS1B, HMGA1, CDC20, ADISSP, CPSF4, NUTF2, CCNB1, RUVBL1, EIF6, ADK, CSTF2,
FTSJ1, ESYT1, RANGAP1, METAP1, HMGN4, CDCA8, QTGAL, MICB, SNX7, BUB1, PLK1, BOP1, EIF2S2, NAT10, TIMM8A, TWF2, STIP1, EIF3B, EBNA1BP2, UAP1, CDK2, RP3-461F17.3, PTTG1, RECQL, CCT2,
CDCA4, NOP56, ATG101, DHX37, PFN1, PIMREG, CPNE7, PSME2, TERT, MRPL11, NAP1L4P1, FOXM1, YARS2, CKLF, ENTR1, THOC6, GINS4, RFWD3, ZC3HC1, PLEKHN1, ACTR3, MTHFD1L, CAMKK2, CCHCR1, ZWINT,
PWP1, GNA12, SNRPF, ENO1, PLP2, SLC1A5, FKBP1A, KPNB1, BCL2L12, UBASH3B, TRIM11, SNRPC, SRSF9, IMPDH2, JPT2, HJURP, CFL1, E2F4, LTV1, SF3A3, CAP1, MARS1, PSMA7, RUMY3, DLGAP5,
WDR5, CPNE1, TONSL, TRIM14, RECQL4, GTSE1, EIF4EBP1, PRELID1, OIP5, RAD54L, BUB1B, M6PR, CCDC137, TRAIP, ERCC6L, PFAS, TACC3, TNNT1, E2F7, CDC25B, DNAAF5, TOMM34, POLD1, CHST7, SZRD1,
SAPCD2, PARPBP, RRP36, TRIM25, HNRNPAB, SERPINB8, PPP1R18, FANCA, UBE2C, ARPC5L, PBK, HASPIN, PSMC3, SSBP1, TUBA1C, MYCBP, SF3B3, NDC1, SRGAP2D, PRC1, PPP1R14B, RPS2P5, NOL6, RP11-561B11.2, CTPS1,
CTB-75G16.1, KIF18B, MTG1, TCF3, PGAM1P7, CDC42SE1, PTBP1, NECAP2, MYEOV, KIF20A, NIBAN2, ASB1, CDT1, DCUN1D5, AURKA, IQGAP3, BZW1, SARNP, CSE1L, CDC25C, EME1, BIRC5, TSR1, ARPC1B, PABPC4,
CLP1, PLIN3, SLC25A3, ARPC1A, RTEL1, TXNRD1, POLE3, NELFE, GSPT1, MAPK12, FPGS, PSMA5, GRK6, TFDP1, MCTS2, FBXL6, REXO2, IFRD2, NAA50, PPIH, ELK1, SNX6, ADORA2B, YKT6, RFC2,
C5orf34, GGH, ULBP3, CENPA, CFL1P5, TMEM43, PABIR2, PUS1, IRAK1, PDCD11, WRAP53, SACK1D, UHRF1, DGKZ, RGS19, DDX31, DDX47, DECR2, CYFIP1, PAK1IP1, H2AZ1, RP13-39P12.2, RUMY4, CCNB2, POFUT1

Transcription factor: PA2G4 (proliferation-associated 2G4)
